Organism: Homo sapiens
Source: Harmonizome dataset CCLE Cell Line Proteomics
Set type: cell line
Association: gene-cell line associations by differential expression of genes across cell lines
Measurement: protein expression by mass spectrometry

Genes (339):
SZT2, NANP, TMCC3, RASA3, DAD1, CBARP, KCNMA1, DPEP1, CLIC5, DNAJC16, TVP23C, DPP4, COQ9, ARRB1, KIAA0586, CTSV, TP63, C2CD2L, KCTD21, MTF2, SNX24, SUMF2, TAOK2, FAM91A1, PDE6D,
HS2ST1, CLGN, YAP1, SEC61A1, PHLPP1, RBFOX2, CCDC120, BLM, VAT1L, RNASEL, SLC25A26, PPP1R35, NQO2, MTX3, SDC1, COX15, RAB18, DHCR24, KDELR1, SMARCD3, IFT88, NAGPA, CADM4, SH3GLB2, PRPF6,
ANTXR2, DAG1, LGALS3BP, ZNF318, BCKDHB, GGT1, SLC20A1, SDSL, FUBP3, CPAP, GALNT3, NCALD, MCUB, COL11A1, SNX4, SEM1, CDC50B, HEATR5A, HSD17B10, DNAL4, UBXN4, SDHB, TMEM248, EXOSC5, CCDC126,
CLPB, RRAS2, ALG11, PLS1, CTSA, CEP170, PCOLCE, GRPEL2, GRHL2, UBXN1, PIGO, NME7, MEA1, UNG, WDR26, RPSA, CAMKK2, MANBA, SCARB2, ARSA, HLA-E, CLIC3, RPS3A, FAM174A, TSLIG1,
TIMM10, TAF9, MLX, ZNF592, GLB1, SSR4, CEPT1, HLA-DRB1, SERINC1, MEF2D, METTL14, SRSF10, PITRM1, B4GALT4, LEMD2, CHAF1B, ANXA3, H2AZ2, POLR2G, DHX36, TMEM63B, TCOF1, SNX25, FHL1, PARP16,
RPL36AL, IL10RB, LCMT1, ANGEL2, MND1, GHITM, ACSL1, NSUN3, CCDC61, S100A11, TANC1, SPOP, PIEZO2, SMPD2, NBEAL1, XRCC1, STX4, SELENBP1, TST, LIG1, ZNF280C, PHB2, DCP1A, CDC25B, TGM2,
SUN2, FTH1, TMEM59, GTF3C2, KRT84, ADAT1, CRMP1, RPL5, PTGFRN, LPGAT1, SPNS1, MRPL17, NAV1, NCKAP1, ZC3H4, SEC11A, FASTKD4, PRP4K, TIMM22, RSL1D1, ABHD14B, P4HA2, ASPH, MAPRE3, FIP1L1,
SUOX, BCL2L1, PCBP1, MMAA, FKBP15, TONSL, CCL13, TPM4, AFAP1L2, COL6A2, ZBTB33, UAP1L1, BPGM, PTGES2, RBM33, MPST, SLC17A5, NCEH1, LY75, CRELD1, RAB27B, ITGA2B, BHMT, HYCC1, NELL2,
CYFIP2, OXSM, ABL2, NDUFA13, TMEM87B, MYL6, RNF146, ARAP3, TTI2, EMC8, PYGB, TNFRSF10B, KRT75, TMEM126A, SSH1, RASA1, SRRM1, MSANTD4, SEPTIN9, RNF41, DYNC1LI2, TAOK1, DDX3X, WASHC2C, SLC25A5,
OCIAD1, ITGAV, EIF2S1, TMEM161A, RFLNB, SYNJ2BP, CD276, DHX32, HLA-F, PCYOX1, TRERF1, HSH2D, PRCP, MANF, CLCC1, SMYD5, MRPL24, GCLM, UCHL1, SFMBT1, SNRNP27, PLA2G15, GNAI3, S100B, ALMS1,
SPRED1, FAM110A, COL3A1, TCP1, DYNC1I1, STUB1, ARRDC1, KRT15, GLTP, CPA4, YIF1B, TIPRL, POGLUT3, GFOD2, TCEAL5, TBCK, ICOSLG, SNX3, CYTH3, CTSL, SAMD4B, YIPF3, BAIAP2, NEDD4, DEPDC1B,
CYB5B, CAVIN1, PTGR1, HTT, GGT7, DNAJA3, CENPB, CHLSN, ATP6V1B1, TLE4, NUP58, MTFP1, NEU1, PSMB4, LRCH1, PRKAA1, PTPRK, TRIM13, TOR4A, SEC62, MTA2, SEPHS1, PFDN1, INF2, RIOK2,
TXNIP, MEGF8, DCTN2, RRS1, GLRX5, FLOT1, MRPL38, HLA-A, ARHGEF2, ZC3H12C, RHOG, NFE2L2, STRIP2, M6PR, ADAM10, MEPCE, HGS, HNRNPUL1, UBL4A, HIBADH, PCBP2, NTM, CTNND2, MGLL, ATM,
SEPTIN10, RPL24, CPT1A, ALDH7A1, PLGRKT, CXXC5, PHLDA2, NFIL3, FAM111B, PSTPIP2, NOB1, TFPI, SUN1, GBP1

Gene set: REC1_HAEMATOPOIETIC_AND_LYMPHOID_TISSUE
Mantle Cell Lymphoma cell line (Cancer Cell Line Encyclopedia)
Link: https://depmap.org/portal/cell_line/REC1_HAEMATOPOIETIC_AND_LYMPHOID_TISSUE
